Organism: Rattus norvegicus
Source: Alliance of Genome Resources disease annotations
Evidence codes: IEA electronic annotation

Associated genes (8):
- Akirin1 (akirin 1): implicated via orthology, IEA based on akirin (Dme)
- Akirin2 (akirin 2): implicated via orthology, IEA based on akirin (Dme)
- Nfkb2 (nuclear factor kappa B subunit 2): implicated via orthology, IEA based on Rel (Dme)
- Prkn (parkin RBR E3 ubiquitin protein ligase): implicated via orthology, IEA based on park (Dme)
- Smarca2 (SWI/SNF related BAF chromatin remodeling complex subunit ATPase 2): implicated via orthology, IEA based on brm (Dme)
- Smarca4 (SWI/SNF related BAF chromatin remodeling complex subunit ATPase 4): implicated via orthology, IEA based on brm (Dme)
- Smarcc1 (SWI/SNF related BAF chromatin remodeling complex subunit C1): implicated via orthology, IEA based on mor (Dme)
- Smarcc2 (SWI/SNF related BAF chromatin remodeling complex subunit C2): implicated via orthology, IEA based on mor (Dme)

Further genes annotated to more specific terms (1):
Comt

Disease: opportunistic bacterial infectious disease
A bacterial infectious disease that results in infection by bacteria in individuals whose host defense mechanisms have been compromised.
Identifier: DOID:0050340
Parent terms: is a bacterial infectious disease
Child terms with annotated genes: nocardiosis (1)
